Organism: Homo sapiens
Source: Harmonizome dataset TargetScan Predicted Conserved microRNA Targets
Set type: microRNA
Association: target gene-microRNA associations predicted using conserved miRNA seed sequences
Measurement: association by computational motif search

Genes (262):
SMARCAD1, KICS2, SCAF4, SCYL1, DLX6, ZFYVE26, FNDC5, RPP30, ADIPOR2, TCF4, RHOQ, MXRA7, UPRT, GSTT1, CAPZA2, ZNF608, CHST2, XPO4, PIK3R1, HACE1, IGF2BP1, ELOVL2, N4BP2, FBXW7, IGF1,
PRR14L, SYN2, INSM1, NAB1, SLC8A2, TMEM131, CGGBP1, PCDH9, SCRT2, PPP1R3F, DDX6, SFMBT2, HIF1A, MRPS25, FBLN7, EPHA3, NFE2L3, MYLK, LINC03042, TRPC5, CPEB3, SYT1, PROK2, WTAP, MEST,
RBPJ, NPEPPS, DAB2, TIGAR, CHD7, COP1, ADAM11, CADM1, ITGA10, SYT7, PCSK1, GPT2, SPIRE1, PPP3R1, MBTD1, RPRD2, IDH1, KLHL24, RBBP4, C16orf54, HNRNPA3, ZNF398, PHKA2, IL17RD, SON,
KCNE1, FCRL6, SYNCRIP, EHMT1, YWHAZ, SH3BGRL2, HOXA11, IL13RA1, SP8, PXDN, PJA2, CCDC186, AHCYL2, ADORA2A, SLC38A2, ZNF277, CYTH1, NBEA, MAP6, BEAN1, TMOD1, SMARCA5, NDRG4, NOL4L, COBL,
BPNT2, VPS37B, SMG1, ZC3H18, KCNK3, DTNA, OTP, YWHAE, RPRD1B, ROBO2, HS3ST3B1, TMEM140, CDK14, PFKFB4, NACC2, GPR12, NFIB, CNTLN, OSBPL8, DCUN1D5, PODNL1, SMARCC1, TTN, CLMP, MAGED1,
SRSF10, SCAMP5, ZNF79, AR, RAP1B, NF1, EPCIP, SRL, SATB2, DNAAF9, SORBS1, RNF215, ZFP1, MTUS1, TBC1D20, TNFSF13B, ZSWIM6, MBNL1, GPR88, CHMP7, LIN28A, ZNF24, PTER, NEUROG2, PDE4D,
GPD1, FBXL20, LZTR1, SNN, PITPNM2, RANBP2, USH1G, TRPM3, ADGRL2, DGKB, SARM1, ATOH8, C8orf58, PLEKHH2, RUNX3, SLC25A34, ZC3H11A, WHRN, OAZ2, STAC2, NR3C1, VWA5B2, CELF2, MET, ATG2B,
NAP1L1, ZNF81, SAMD12, CRY2, NRARP, MCFD2, ZNF697, QTMAN, DUSP8, BCL11B, SYS1, DENND4B, RNF41, PTEN, ERF, PGAP4, ZCCHC17, SLC71A2, MRTFB, PLAGL2, ZFHX4, CSNK1G1, GPR62, ABCG8, EDEM1,
TANC2, DDB1, CELSR2, SLC16A2, ELF4, EPB41L1, ZDHHC18, PTCH1, TPD52, MNT, PPFIBP1, ERLIN1, PPP3CA, KLLN, XPO5, RSKR, IPO5, TNS4, SMPD3, ZNF655, NHSL1, PHLDB1, BMPR2, ADGRL1, AFG2A,
BAHD1, KDM5A, FOSL2, YES1, PAFAH1B1, MAPT, SLC38A12, UNC13A, CELF3, RNF157, EFR3B, ZC3H12C, WDTC1, WDR82, SRF, TNNI1, PEAK1, C3orf70, FOXP2, CTIF, KCNA7, GREM1, KLF13, PURB, SHANK2,
CSRNP3, EXD2, MBNL3, BSN, TBC1D30, CNTN2, SHROOM3, ONECUT2, NFAT5, DBT, SLC38A1, SDK2

Gene list: hsa-miR-4474-3p
Link: http://www.targetscan.org/cgi-bin/targetscan/vert_70/targetscan.cgi?mirg=hsa-miR-4474-3p
